# AVBR(WBbt:0003867)

Organism: Caenorhabditis elegans
Source: WormEnrichr library Anatomic Associations WormBase 2018
Set type: genes associated with an anatomical structure

Genes (28):
rig-1 pdf-1 cho-1 rig-6 unc-3 unc-6 lgc-58 sra-11 lgc-55 pef-1 glr-1 inx-19 dkf-1 ace-2 fax-1 ncam-1 unc-7 rab-6.1 lite-1 add-1 unc-46 kel-8 acr-15 cam-1 unc-8
grk-2 unc-17 unc-42
